Transcription factor: ZNF439 (zinc finger protein 439)
Species: Homo sapiens
Database: ChEA3 tissue library, endocrine glands
Content: genes co-expressed with the factor in samples of this tissue

Co-expressed genes (300):
CCL3, RP11-1396O13.2, SLC19A4P, RP11-77H9.1, ZC2HC1B, MAGEH1, MTND5P13, RPL31P61, TEX14, RP11-458F8.3, CEP63, FABP5P11, MRPS22, AC092718.1, RPL21P10, RP11-346D6.4, SPATA3, CLDN18, GCKR, ZSCAN5B, WHR1B, RPL21P119, HFM1, KRT18P38, YPEL1,
TLK2P1, ATF4P3, STRA8, RP11-726G23.12, SLC25A14P1, APOOP5, ST13P2, CTD-2132H18.5, SEPTIN10P1, OR2R1P, TRIM60P13, RP1-321E8.5, OTX2, KRT18P46, RP11-50D9.1, NUCKS1P1, CCL3L1, RP11-292B8.2, RPL17P44, GAPDHP32, KRT16P3, KRT18P25, AC005255.5, PSMC1P11, TPTE2P3,
KRT18P16, ZNF723, RBM46, KRT18P65, MEIOB, S100PBP, AK4P6, WASH7P, WDR93, KRT18P55, KLF17, CLPS, EZHIP, NEMF, ZSCAN4, RP11-67P15.1, RP11-123C21.2, THAP8, ST13P18, GRIP1, AC138645.2, ACY3, KHDC3L, XAGE5, ATP6V0A4,
CDHR2, PLEKHD1, CCDC121, FAM120C, REC8, ZNF735, HMGB1P21, ADGRD2, FRG1GP, MXRA5Y, CYCSP45, BIK, SPINK2, OSBPL5, DAZL, CTH, SPANXN1, ZFP1, CTNNA2, RGR, LARS2, LGALS14, ABHD10, AC073900.4, CLEC14A,
IRX5, PAGR1, THAP11, ZMYND10, KCND1, SIM2, PSMA8, MTND4P6, FAM193A, GRIN3B, PKD2L2, RP11-188I24.1, AK9, GPR21, SMARCAL1, NDE1P2, ANKRD30BP2, MUC21, AC006116.27, NOP16, MANEAL, AC016712.2, NUDT18, DNAJB5P1, ERVFRD-1,
RP5-1056L3.3, UTF1, TAF12, VN1R1, SEC11B, C19orf38, RPL7AP64, ANKRD19P, USP49, ANP32BP1, NLRP14, DNAH12, NDST4, TEX9, NECAB1, ATP8B3, KLHL32, ITPRIPL1, CEP164, FCRL1, EHMT2, GPAT2, ENO1P1, RPL12P13, RP11-365F18.3,
EXOC1, RPS24P8, OR6K1P, GRB14, NKAIN3, CNTN5, RPL34P1, NR6A1, METTL15, CCL3L3, DAW1, SPDL1, COX7A2L, AL365202.1, DDX60, SYCP3, TCEAL5, RP11-543P15.1, IL1RAPL1, FUT6, DRC12, OR13I1P, TEFM, UPF3B, RP11-312J18.5,
RP11-9J18.1, RP1-273G13.1, GSTA2, ACADM, SLC18B1, SHLD2P3, MYO3B, MTND4P16, RIGI, BLOC1S1, FFAR1, RAD51, CPM, CTD-2651B20.5, RNF216P1, TEX11, RP11-350G24.2, TUBB8, DDX43, DENND10P1, SNX31, TPH1, RPL23AP15, PDCD4, RNF168,
CPEB3, RP11-151F5.2, ZNF250, ANKRD18CP, TADA2A, B3GAT2, MACC1, SNAP91, RP11-254G11.1, TMCO6, RNF113B, RP11-1016B18.1, GRK6, GTF2H3, RP11-261C10.7, STK31, SHLD2P1, SPATA1, CEP19, RP11-566K19.12, IGSF5, LRG1, CLVS1, DPPA3, ZNF546,
ZNF662, BMP3, RP11-617J18.1, PCDHGB6, LRRC2, USP9YP3, MTND4P13, WHR1, CARD10, LMOD3, PABIR3, BTBD8, VSX2, RP3-403A15.1, FOXP1, GPR35, PPARA, HOXC6, RHEBL1, NFATC2IP, FDX1P1, GNL3L, UTP14A, C8orf34, TCL1A,
PGM5P2, P2RX3, PLEKHA8P1, SEMA4F, SLC25A33, SLC2A4, SLFN12L, NPAP1, FOXF1, MARCHF8, CEP41, ANKHD1, OOEP, RPS2P45, HNF4A, ARHGAP42P5, ZP1, ZKSCAN1, ST8SIA1, SLC51A, H2BC1, MTCO1P53, TCL1B, FUZ, SCGB2A2,
TIPE3, CACNA1D, AC007325.1, KCNMB1, TMEM17, BUB3P1, PRPH, SLC7A3, GPR83, BTBD7P1, TXNRD3, HMGB1P5, AC073055.2, SLC17A7, RP1-34L19.1, CTD-2192J16.20, TEKT3, DUSP28, LCA5L, KRABD1, SV2C, LRRC43, SPATA4, MORN3, TTC33
